# GALL BLADDER

Organism: Homo sapiens
Source: Enrichr library TISSUES Experimental 2025
Set type: genes or proteins expressed in a tissue or cell type
Resource: https://tissues.jensenlab.org/Search

Genes (1866):
ATP1B4 THOC1 CNTROB SSBP3 HNF1B SETDB1 IL25 LYSET THOC7 LRRTM1 MYO1F PCGF5 RGS6 PROKR2 FRMPD4 USP22 FBXW2 TAF1C NSMCE2 MRPL51 HNRNPK PCSK7 RNF220 ALLC BET1L
TNFRSF13B PXT1 SGMS1 LAPTM5 LOC102724023 BAALC CSRNP1 FAM229B DBNDD2 KRT7 GUCY1A1 GFI1B PRG2 PROM2 CKMT1A CD300LD TENT2 POGK ABCA8 SPMIP8 CD320 FAM9B SUMF1 ALX1 H4C7
CMIP GFAP ANKRD13D RBIS ZNF488 KRT6B OCIAD1 LIN28A SCOC MED21 RTP3 CDC25C KLHL5 SLC5A1 WDR73 CABP5 TMEM14A TAGLN3 APOC1 CERCAM DENND4B UPP1 FAM13A MORF4L2 MRPS27
WARS1 AP2B1 JAZF1 CACNG1 MUC13 SPOUT1 KRT5 ENC1 TMEM233 PURG NPIPA8 BIRC7 SCN1A VOPP1 THOC5 PHKG2 CLDN12 KIAA1958 LIPJ MRFAP1L1 HMGN4 TLCD2 PDSS2 HSP90B1 CDC37L1
KHSRP IL20 UNC119 TLX3 MAN1B1 AAGAB EGLN3 ITGB1BP1 RAMP3 TMEM243 NUS1 CTDSPL AK3 SLC4A11 ZNF563 VWA3A TMEM14B CAMLG PLET1 NCOA1 COX11 KLK11 DDIT4 MARCHF10 SLC35E1
C2CD4B SLC35B1 ARL13A CD5L TMEM59 SUPT4H1 TNFRSF10B SLC39A11 GALNT8 DRD4 RAN MAP7D2 GLIPR1L2 OTP ACAD11 CD1B EDNRB LMOD1 SS18L2 KDR SLC50A1 ZC3H14 RPS11 HSPA1A ZNF280D
STYXL1 IQCK WDR83OS NANOS1 JMJD8 CCNT2 CST7 LAMA2 KIF18A CREB3L1 PCCA GJC3 SERINC5 RFX5 GLIS3 CST9 RRP36 ANKH PBK NME2 ARRDC4 STK25 NOL4 CRHR2 EGR2
PDZD11 TMIGD1 B4GALT5 LRRIQ1 TTC17 BEND4 HHEX EPS8L2 GINS1 PFKL AARS1 ACOT6 RASSF7 SPAG16 NFKBIZ KRT79 GPR137C AQP11 CKS2 CCNL1 C4A TPGS1 SLC2A4RG CHCHD7 OR2D3
AFF1 ECH1 SPOP C1GALT1 KPNB1 SYT2 IL6 FYRD1 TMEM266 IP6K3 RND3 FNDC8 PCMTD1 IRF1 RRH KLB GLT6D1 ENAH TMEM151A HBA2 ABCA12 RNF185 CXCL2 SLC10A3 SLC35A4
NOP53 HSPA1B HPX DNAJC14 IL15RA SLC60A2 SELENOW CHRAC1 CFHR5 DDR2 NPVF STXBP6 TUBA3D LRRC53 TAF12 KRT78 JDP2 PDZD9 SEC23A SNRNP27 EPSTI1 ECHS1 IFT22 RPP21 KARS1
GNPTG FBXO9 ACAA2 CPA5 ZNF620 PPEF1 MUCL3 DYRK3 TXNDC5 ETS2 PPP1R15B NELFCD FEZ2 CCDC89 SKOR1 SINHCAF SVIL SF3B3 IL10RA PTDSS1 TMEM52B OSGIN2 STK17A TRIM49C NKG7
BTG2 TESMIN TMEM106C METTL5 EFCAB14 USF1 PKD2L1 TRIQK ARL4C MB DERL3 ATF7 FBXO25 EIF4A2 CCDC85B TBC1D8 KRT6A TOMM7 SLC25A46 MYOG KRT71 ASAH1 KIF14 LDHC SMNDC1
JAML ZSCAN18 ANXA13 GRM7 PAXBP1 LMO2 H2BW2 NFYB APEX1 EEF2 PLA2G4D DYNC2LI1 SORD DNAAF6 ZNF24 RLN3 SMAD7 APPBP2 GPR137 ANXA3 LRRC74A EMX1 TCTA MBTPS1 CLDN6
TMEM196 ROCK2 SH2D5 BHLHE23 ATIC MEDAG TALDO1 KASH5 SDHAF2 TLE5 CD163 LRRC26 ATP2A3 RCOR2 FPR3 SYT17 RGCC CITED2 MRPL55 OR6B1 GPR63 KRT84 THBS1 MRPL52 SCAP
ITIH6 BARHL1 RPL7L1 TSEN34 CDCA2 PPA1 TP53INP2 SYF2 SLC25A39 ATP5F1A TNFAIP8 HDAC10 TSPAN17 KMT5B NPL REEP3 FAM78B RPS19 UGT2B15 ERMP1 VWF KRTAP23-1 RYR3 PIGQ LRRC73
ANKRD34B PFKM XKR6 GGPS1 NDUFA1 TDG UBE2B GPHA2 ELF3 MED4 DEPDC4 SNX31 CH25H SWI5 VSTM4 DECR1 WFDC8 UGT2A3 ZBED2 RNF222 CCDC172 SGSM3 DRP2 EPC2 YPEL5
MUC20 GINM1 GSG1L COXFA4L2 TESK1 TLN1 ZSWIM7 TAS1R1 HOXA1 KIF2C SERPIND1 SHISA6 TUFM ARL14EP SECISBP2L P2RX2 AKIRIN2 CYP3A5 SLC4A8 SARAF SLC35A5 PIGT CARD14 ORMDL3 SPATA31D1
GTF2H3 TCP11X2 CSNK1G2 ORMDL2 ANKRD24 ANXA11 TRIM61 KLF13 CXCL11 ANXA6 NPIPA9 GSR CINP MANBAL XRCC6 QRFP PLD2 F2R DCAF12 FSTL4 FAM168A CNOT12 TAF11 RETNLB ANO1
F12 KCNJ2 GPR27 ZNF804A TPH2 RTP5 DEFB1 TPST1 DHH NHSL3 SPRED2 CYLC1 TEX22 TMUB2 USF2 SLC40A1 BIRC2 MPPE1 PRPF39 DUSP14 PHB1 NDST2 PRTG CDHR4 TCTN1
HAP1 HMG20A LAP3 PLK4 CRH KXD1 EME1 PLVAP PHEX KAT5 SCN3A BSPH1 IER2 BFAR ARL14 UCN MYOF MIER1 PFN1 PRDX1 KRT75 MATCAP1 HS2ST1 SLC22A14 IFNE
PHF14 WDR6 ANAPC5 MSH4 GPR139 GPER1 GALNS GTF3C1 KERA KCNJ10 DHX9 UGT2B17 CPXCR1 MAB21L3 MITF CSF1 DDX39A RTL4 ANGPTL1 ZSWIM8 CCL3 ZDHHC9 CTSD MOAP1 PLLP
FGFBP2 OR10X1 KLF11 ARHGAP15 ALG3 DAPL1 EZH1 FNIP1 VARS1 LMNA OXCT2 ASPM MLLT10 FAXDC2 SAXO5 CD37 N4BP1 FOXN4 CDC16 CIB4 B4GALT2 TMEM181 GABRB1 ADCY4 CCNDBP1
NOBOX PNLIPRP3 FLCN GJA4 EHD4 LLPH LDOC1 UBE3C IL1B ERBB3 CIMIP2A GVQW3 KLF9 CENPF ELP6 PRM3 DNAAF1 GPR82 DYRK4 YTHDC1 EVI2A WBP1L MED25 VPS35 COPB2
CLDN2 RARA GRIN2D NAT9 BACE2 SAC3D1 GPR22 COG1 LAMA5 FOXD3 RFPL4A CYSLTR2 ATP8B1 SLCO1B1 ZCCHC24 SC5D P4HTM OLFML1 CRIM1 CTSG USP17L20 EFCAB10 RPL35A KRT72 FGG
RBM46 TRIM17 RPL6 TMEM98 INSIG1 TRPM1 PLCB2 GAB4 SMG5 UBE2J2 TNFAIP8L2-SCNM1 CA2 POLR2F ADGRE3 UBE2U APH1A COL6A3 SCMH1 EMILIN1 SLC4A9 DUSP2 SYT5 PEX5 NFYC ALDH18A1
CFAP299 TIPARP SPTBN1 PRDX2 CUEDC2 STX19 RGS4 USP17L10 YJU2B TACR2 ARMCX6 FOS ZFAND3 EHMT1 LRTM1 DPH1 CYP4F3 PPIB POC1A BDKRB2 ADAMTS18 THOC2 CLEC4C KCNJ15 IFT80
INTS14 ZFR2 FNDC11 CCDC184 CNN1 UGT2B28 RAD54L SIRAL2 SCGB2A1 ADAM29 ENTHD1 BIRC3 KDELR3 ZDHHC18 KIF24 TSACC SERPINB12 MFSD1 KLF6 EIF2S1 ZBED11 PPA2 OR11H4 PEX13 C1QTNF4
SPATA45 TMEM101 TDP2 RAMP1 CEPT1 PTF1A RASGRP3 DGCR2 ABHD1 CCL19 SPAG6 TMEM69 DCAF5 ULK3 TOMM20 BNIPL BCL3 CRCP RPS9 PLPP5 RPS8 IZUMO2 FAM186A FCHSD2 TMC5
UPF1 PCGF3 H1-6 MMADHC TMEM167A CENPI COLEC10 ASB5 CLN3 IRF3 NONO TMEM176B NYAP2 MAU2 CDT1 SLC26A3 PDCD6IP SDCBP2 RAB41 RCOR3 LPAR2 FHIP1B ANKRD12 SCTR RSPH14
ABHD4 CCL28 TSC22D1 HMSD DES EGR3 SEC61G KANSL2 FAM131C FERMT3 PTPRC INSC GADD45A GRAMD4 AFM FAM168B ADGRL4 RSRC2 CCDC88B CXCL16 CNDP2 SETX HNRNPM SSBP2 UGDH
USP3 MARK3 MUS81 PYURF HBZ ADAD1 RNASE11 CFAP157 CD52 MGAT5B COL20A1 ANKRD61 PCMTD2 HNRNPUL2 OR4X2 CHD9 LRRC4B NAA60 PDCD2 URM1 TMBIM4 ACP5 TAMALIN FOXF1 EPHX4
MAP10 IFI44 SPRY1 MTIF3 ZFC3H1 SMTN DOHH FLOT1 CES1 MED8 RBL2 NUCB1 STX1A MMUT HNF4G TRIM44 MORN2 PRMT7 BPIFB3 C1S MSTO1 LETMD1 CYB561A3 EIF3I SOWAHB
INO80E ATG4B ORM2 NGDN WNT2 FBXL5 KRT24 ZNF593 ZFAND5 KCTD8 FITM1 MEX3C YPEL3 ARRDC2 ANO10 CCIN PRR15L KIF25 ZNF609 NUPR1 AJAP1 PHYHIP CD69 DLX3 TMEM50A
ADIPOR1 LGI1 ALKBH7 ELP5 EFCAB12 MRGPRD CCAR2 TPI1 CRTC2 GALNT15 OR51M1 PPP2R3C NFX1 PPIE MRPL23 TDRD12 HNRNPA1L2 HYAL4 BLOC1S6 MKKS TRIM54 PIGF PSMB11 LYRM1 KDM4E
B3GNT3 PRSS53 ESPL1 CDK2AP2 PTS SNAI3 MGRN1 RSRC1 TMED6 CCL5 WEE1 MRPL10 CYP46A1 CD164 ABCG8 APLP2 EIF3G DDAH1 PKM MEPCE FBXO32 ANGPT4 TUBE1 CKM TCAIM
EXD1 MYO1H HOXB9 BAIAP2L2 ABCC2 CXCL8 ZNF76 SLC25A29 SLCO3A1 VCP PERP UQCC3 GARIN6 HERC1 ZNF32 KRT25 SPDYC SIVA1 RND1 NEFH BTN3A1 CCL20 OR4C15 ANXA2 PHAX
SNAI2 SCN2B DNAH10 STARD3 ADGRF4 ARCN1 TLE4 TVP23A NDUFS1 PHF11 PTOV1 TMEM35B KCNH3 CCT7 HOXC8 KRT28 NT5DC4 RSPO3 PCDHB12 MRPL20 BANF2 C1QTNF12 EIF2S3 ADGRD1 DSCC1
FFAR4 PHYH GCSAML SMOC1 APOL5 PRAME CAPN9 ARRDC3 WNT16 GLG1 MLPH ZHX1 FBH1 IMPA2 COPA JPH3 PIWIL3 KLF4 SFSWAP GNPTAB CLN5 THSD7B FILIP1L RGPD2 TINF2
TKT RABL6 EFEMP1 ERV3-1 CARD8 SH2B1 NSA2 ATP10B GPR21 HBD ZKSCAN2 MEGF11 CIB3 C1GALT1C1 OR51Q1 LEPROTL1 ITGB1 SULF2 ZMIZ1 COQ4 PDGFC POLL PDE11A SLC9B1 KRT12
ZDHHC20 EMILIN3 YAF2 MXI1 GABRG1 RFPL4AL1 ZNF165 KRT32 SLC25A44 SYNRG CAMTA2 CREBL2 GGA1 SPRYD3 FBXW4 ARHGEF3 TAGLN2 YWHAZ LRP11 MTUS1 SIL1 TCEAL4 NXNL1 LMOD3 CANX
DHPS PPEF2 RRAS ACADVL DSG4 NR2C1 PPDPF OVCH1 PCF11 KRT77 ASDURF CTDSPL2 CDC42EP3 FAM193B ZNF280A SMYD2 DDB1 GPBP1 SSTR2 DCC CYB561 LGSN IFFO1 EPGN RNF146
ZDHHC17 MYPN SHISA5 MED13L CLXN MYO7B MTUS2 OXER1 H2BW1 SNX13 CCDC102B SCGB1D2 CDH20 PSMD2 CTDSP1 PPARD METTL23 DUSP22 KHDC1 UBE2A RAMP2 RNF19A GPR31 ESR2 EPHA6
RGS1 PLK3 LKAAEAR1 KCTD10 FADS2 SOCS3 MAEA MSI1 SNAI1 ZNF664 ARHGAP40 GLMP CAND1 KLRG2 G6PC3 HIF1A NLRP7 PRMT8 ALOXE3 TMEM54 EN1 TPRA1 JUN SLC51B CAMK2N1
EPB41L1 TIGD3 PLXDC1 ERAL1 BHMT POLE3 GYS2 PAH ANXA4 FAM76B ARHGAP4 MXD4 KRT2 IFI27L2 OIT3 MAGI1 SH2D4B IFT52 LPIN2 ZDHHC6 UBAC1 TEX35 FBXO21 SRGN ATRNL1
CCSER2 LAMTOR2 CNOT7 MPO SYNPO2 MFSD6L KRT40 ANPEP SYT9 HSF4 LRP5 KIT TNIP3 ODAD1 SAMD15 NREP UMAD1 EXT2 IDS KDM3A INTS3 IDH3A DACH2 TMEM219 EPC1
LOC102723553 TMEM218 KHDC3L MEIOC MDH2 KRT31 SIGLECL1 DLGAP2 RNF130 PLEKHB2 MYF5 RRN3 ANGPTL5 NKPD1 CDK10 MED17 MSMP PGM2 SLC39A9 GPR88 SLC22A24 GUCA1B ADH7 NT5DC2 KCTD4
MUC5B SNN CNN2 DEFB129 GON4L NDUFB4 CA1 SWSAP1 CALHM3 DUSP15 DLG5 A2M CDH22 UBR4 YME1L1 CYB5D2 SCARA3 MAD2L1BP TMEM94 TMEM184C BCCIP GOLGB1 ENOSF1 NPIPA5 ZNF391
MRAP KLHL24 THAP10 SLC35B2 PRRC1 KPNA7 TENM1 PLSCR3 PLK2 IRS4 FSTL5 SZRD1 SLC25A28 SUSD6 OTUD7A NHLH1 ATPAF1 FLNA FOSL1 PSPC1 PIM3 ZEB2 EFCAB3 KRTAP8-1 BOC
HEATR9 ROBO3 HUNK FSD2 WDR75 SREBF1 MROH9 SLC7A3 BMERB1 NRBP2 CCDC159 PLEKHD1 NNT KTN1 OTOP3 MTERF4 CHRNA4 NT5E VIM NKX3-2 GJB2 AZGP1 DCST1 CDH12 EIF4A1
POLR2G SLC35D3 SENP6 KRT74 IRX6 OR10V1 NOL7 IKZF1 LIMD2 PDGFD PPP1R12C GTF2F2 CORO2A CCR9 SMPDL3A TRIB1 CUX2 CRY2 COL6A1 SPX DNAJC2 HES3 ZNHIT1 DDA1 LTBR
WNT3A HNRNPL TPP2 ADAM33 HERC4 OR13D1 CXCR4 DEFB131A MAGED1 NRN1L ADGRG4 CYSTM1 COL19A1 BARHL2 GOLT1A URI1 PDLIM7 DYNLL2 SERTAD3 ZMIZ2 KCNA5 FAM221B CBR1 RHBDL1 CAVIN2
PNLDC1 RNPC3 TMBIM6 DYNAP TM2D3 RNF11 AKR1B15 SSNA1 POLD4 REPIN1 MAP4 H4C15 ZMYND10 KRT19 UNC93A ALDH1B1 SLC46A3 NID1 MSL3 IRAK1BP1 S100Z BTBD6 HNRNPU SPG11 RAB5IF
IFT20 MAGEB17 LAPTM4B IMP4 RPL7A CCNP KRT33B ABHD12 CCT3 WDR88 EI24 KLF10 ADIG CLDN8 NDN RNF115 HIGD2A BNIP3L KCNN2 GARIN1B TC2N GRAMD1B POLG2 CACNA1E NFATC2IP
ARPC1A KRT27 DACT2 ATP6V0E1 PPP1R3C UHMK1 FCHSD1 OR2Z1 ANAPC13 CPT1A YY1AP1 TPD52 NDP EVX2 DDAH2 DDI1 PITPNB RNF17 USP17L21 RPS18 PATL1 VASP PIAS3 RPN2 TMEM167B
NCR3LG1 OSER1 TMEM43 MYEOV CLCN3 CABP1 FRA10AC1 KRT18 CSNK1D SOFU1 USH1G LEKR1 IARS1 CLDND2 KRT6C MDM2 USP33 GDI2 ITGB6 CAVIN1 LCT MAZ TAGLN CKLF LRRC4C
SLC22A25 ARL4A DPPA2 HAUS4 SYT6 GOT1L1 ACOT4 RNF149 ATRAID PGRMC2 POLE4 PIAS1 SNX7 MAGEA11 FPGS BCO1 DIPK2A KEL EHD1 TFDP2 CES5A TIE1 SEL1L3 MTSS1 SF3A1
RAET1E GGA2 APBB3 TSHR ARHGDIB CIRSR SLC60A1 RNF187 VPS37D CFTR CALML4 NDUFS4 SPTSSA MED15 TRAP1 ZBED5 DRC10 KCNK5 E2F4 PRICKLE4 SORBS1 ZDHHC14 TMEM127 GSC2 KCNJ6
ARL5A FFAR3 C8B BTAF1 AMZ1 SCGB2B2 KRT36 FBXW11 TSR3 BAIAP3 ZBTB37 PHF23 RGS2 TAF13 MOCS2 ADD3 BMP2 ARHGAP12 ZNF474 POMP ANKRA2 WFDC1 EXOC7 UNC50 USO1
TUBGCP6 CNOT11 LILRB4 BLCAP KLHL14 ITGA5 GADD45GIP1 GABRB3 MTMR11 CD58 P4HB KCNRG UBE2QL1 TSPAN7 CLPSL2 M1AP ISG20L2 SPARCL1 RARG SRPX PPIAL4A SLITRK2 MRPL44 THAP12 SMIM15
GALNT11 KRT37 UGP2 INTS10 FGL2 KRT35 CHODL GPS2 TMEM176A OR4C3 HSPA9 MRC1 KMT2E PI3 KCNK1 TOGARAM2 RNF128 UCN3 DRICH1 MADD KCTD20 AKAP12 ENTR1 OR8K1 ITIH2
CXCL1 ASTL PIGR DRD1 GABRA4 SPATA12 KLHDC8A USP44 DSTN SALL1 TTC39C MRPS35 SESN1 SPSB1 KANK4 KCTD12 FBLN5 NDFIP1 GGN ASCC2 ESD REG3A ALG8 HMG20B TNFRSF1A
KCNH6 MKNK1 CFAP263 UBE2Q2 SLC25A27 ZFAND1 RPL14 GLT8D2 SUN2 DNAI3 DPH6 TNPO1 ANKRD7 ATP8B2 ATP6V1A SCAF8 BLM NINJ1 NPM1 SELPLG PER1 GNB1L SCARB1 BUB1 HSD17B11
TUSC3 ZFAND2A KRT3 HMGCR AIRE VPS8 GFPT1 METTL21C SPEF1 AKIP1 MFSD6 TRMT2A KIF6 NPB CEACAM7 ZNF410 ASIC2 TNS4 LENEP INSYN2B MRPS15 PITPNA FNBP4 MAB21L4 SSMEM1
GK RTP2 EPHA8 RAI2 SMC4 LRIT3 SLC41A1 FRMPD2 FBL HEXB ADAM28 TNXB IFI35 DCAF11 ASXL1 USP17L2 SLC6A6 H1-8 HMGXB3 DUS1L MRPL16 DTWD1 IMMP2L HOXC5 ETV1
ZBTB35 SPAG7 NELL1 DISP3 GABRR2 MICOS10 SLC7A7 CLDN9 TCN1 EEIG2 RIMS2 STK16 LRPPRC EPB41 ERGIC2 DAW1 OPTC SMAGP CEP57 MINAR2 FRY OR7A5 AGRN KAT8 TRPV6
PXMP2 CORO1C SLC37A3 MOXD1 HBEGF SMCO4 MLXIP FAM111A INF2 DBNL ATL3 ARID1B MANBA GLRA1 DDIT3 UCP2 TMEM86B SLC9A3 AMH CCDC15 MAP3K11 TMEM50B FAM219B TCN2 CALHM2
TXNDC15 FAM20A CELSR3 ANKRD11 DALRD3 TDRD1 NABP1 OR6P1 ODF2L CLEC10A HAPLN4 IL1RAPL1 TRIML1 CAPN1 PPP1R1C GPR83 YIPF5 STAC2 PFKP MON1B KRT26 NPIPA2 TLE1 SNX19 ADAMTSL5
PRR7 OR51T1 CKB SLBP LOC102723655 CTSE FGFR1OP2 GPR135 TRPM5 ATOX1 CCDC28A RIMKLB ETFRF1 ANKRD33B CCNG1 TMEM74 VGLL4 DCTN1 KIAA1191 POLR3E PAFAH1B1 SPNS2 NXPE4 LMNTD2 ANKRD34C
USP17L18 SLC52A1 CSGALNACT1 NISCH HDGF FNIP2 KRTAP24-1 TNRC6A IFI6 MRPL32 XK NMRAL1 PARP3 NUMA1 ARL5B POMT1 CNBD2 EHD2 HAUS7 PCCB HNRNPA2B1 TMEM9 ZNF561 HNRNPA3 SLITRK6
PLAGL1 DIXDC1 COQ8B CSMD3 IL22RA2 IGSF9 LOC102724428 ZFHX4 LMAN1 GARRE1 F7 MBD5 UTS2B XKRX HMGN3 CTDNEP1 COA1 SERINC2 HADH NAA20 MEST RBBP8NL OR2K2 TXNL4A KLF3
ANKRD28 TGFBI SLC41A3 MRPL42 PHF10 ENTPD4 CNTD1 KLF14 DEDD SPZ1 NR4A1 LYSMD3 TMEM215 SGO1 ATP6V0B RALY NSMF NLRP4 RAD51B MS4A4A OR9K2 TNFSF10 BTBD2 TMEM128 MELK
EFTUD2 BAG3 GAA MCRS1 LRPAP1 TP53I13 UNC13C TXNDC11 NIPAL2 VENTX CRLS1 ZNF263 AGBL2 HSF1 APOE ZNF530 PRSS55 TRIM13 ZG16B ORMDL1 DLC1 TMIGD2 PRSS8 APOB C4B
EEPD1 OR10Q1 WSB1 POLGARF LENG8 TSPAN18 USP17L15 EIF2S3B AKAIN1 GPR173 MMP26 PPP3R2 SMTNL1 HOXA2 OSTM1 DMRT1 SIGIRR TMEM208 ETS1 DAZAP2 TMEM9B ADCY1 COPG1 ZNF146 IL13
LARP4B LRP10 CHCHD3 COA5 VHL CYP1A1 MYLIP LPAR6 SGMS2 ATOH7 MAFB CT83 CDC25A CCNB1IP1 H2AP TPM2 TRAK1 AGPAT2 UCP3 RNF4 SLC12A8 GDPD2 TAAR1 ETNK1 ST8SIA6
CCDC82 CHKA POLR2L BFSP2 LUM SLC35F4 TRIM7 ACO2 SPRR1B MARCHF8 F13A1 CXCL6 P2RY4 TMEM26 TRPM6 BASP1
